Organism: Mus musculus
Source: Mouse Genome Informatics, Mammalian Phenotype annotations of single-gene genotypes

Genes whose perturbation gives this phenotype (18):
- Ate1 (arginyltransferase 1): Ate1<tm1Akas>/Ate1<tm1Akas> PMID:18948421
- Lmod2 (leiomodin 2 (cardiac)): Lmod2<tm1(KOMP)Vlcg>/Lmod2<tm1(KOMP)Vlcg> PMID:26487682; Lmod2<Tn(pb-Act-RFP)1.1Zhu>/Lmod2<Tn(pb-Act-RFP)1.1Zhu> PMID:27274810
- Esr2 (estrogen receptor 2 (beta)): Esr2<tm1Unc>/Esr2<tm1Unc> PMID:15375213
- Plec (plectin): Plec<tm1Gwi>/Plec<tm1Gwi> PMID:9389647; Plec<tm2Gwi>/Plec<tm2Gwi> PMID:9389647
- Dsg2 (desmoglein 2): Dsg2<em1Spin>/Dsg2<em1Spin> PMID:36268721; Dsg2<em1Spin>/Dsg2<+> PMID:36268721
- Ppp1r13l (protein phosphatase 1, regulatory subunit 13 like): Ppp1r13l<tm1.1Xlu>/Ppp1r13l<tm1.1Xlu> PMID:25691752
- Cmya5 (cardiomyopathy associated 5): Cmya5<tm1Cap>/Cmya5<tm1Cap> PMID:34037836
- Ighmbp2 (immunoglobulin mu DNA binding protein 2): Ighmbp2<nmd-2J>/Ighmbp2<nmd-2J> PMID:15069027
- Xirp1 (xin actin-binding repeat containing 1): Xirp1<tm1Jl>/Xirp1<tm1Jl> PMID:16708114
- Xirp2 (xin actin-binding repeat containing 2): Xirp2<tm1Jl>/Xirp2<tm1Jl> PMID:20360251
- Mypn (myopalladin): Mypn<tm1.1Epu>/Mypn<+> PMID:25541130
- Calr (calreticulin): Calr<tm1Mlk>/Calr<tm1Mlk> PMID:17112388
- Des (desmin): Des<tm1Ltho>/Des<tm1Ltho> PMID:9281443
- Jup (junction plakoglobin): Jup<tm1Ruiz>/Jup<tm1Ruiz> PMID:8858175
- Csrp2 (cysteine and glycine-rich protein 2): Csrp2<tm1Rawe>/Csrp2<tm1Rawe> PMID:18713466
- Csrp3 (cysteine and glycine-rich protein 3): Csrp3<tm1Crni>/Csrp3<tm1Crni> PMID:18713466
- Alpk3 (alpha-kinase 3): Alpk3<Gt(OST149512)Lex>/Alpk3<Gt(OST149512)Lex> PMID:21441111
- Vcl (vinculin): Vcl<tm1Eda>/Vcl<+> PMID:15331426

Phenotype: abnormal intercalated disk morphology
any structural anomaly in the electron dense junctional complex, at the end to end contacts of cardiac muscle cells, that contains two types of membrane junctions i.e. gap junctions and desmosomes; the intercalated discs permit communication between the cells such that there is a sequential contraction of the cells from the bottom of the ventricle to the top, facilitating maximal ejection of blood from the ventricle during contraction
Identifier: MP:0006267
Synonyms: abnormal intercalated disc morphology
Parent terms: is a abnormal myocardial fiber morphology
